# rhombomere 2

Organism: Danio rerio
Source: FishEnrichr library Phenotype GeneRIF
Set type: genes linked to the term through PubMed papers that mention both

Genes (9):
spry4 egr2b olig2 hoxb1a rest sema4d gas7a ppp1r14aa vangl2
